Transcription factor: PLAGL1 (PLAG1 like zinc finger 1)
Species: Homo sapiens
Database: ChEA3, ARCHS4 co-expression library
Content: the 300 genes whose expression follows the factor's most closely across public RNA-seq samples

Co-expressed genes (300):
CHGA, ACVR1C, ERO1B, VWA5B2, PDX1, NKX6-3, INSM1, CASR, SLC30A8, ABCC8, GCK, PLCXD3, PAX6, HADH, FFAR1, C7, SCG5, INS, PCSK2, CPE, PCSK1N, KCNK16, RFX6, UCN3, GNAS,
MAN1A1, FAM106DP, SCGN, RAB3B, PCSK1, OR52E7P, ISL1, CACNA2D1, SCG3, SSTR3, GCG, HEPACAM2, ST6GALNAC4P1, TTR, SAMD5, SIM1, ENPP2, ANXA10, ELAPOR1, NKX6-1, KCNK17, TUSC3, ABCA5, CREB3L2, NEUROD1,
NKX2-2, MTND4P11, CHGB, MAFA, RIN2, MOB1B, PAM, RASA4, RAI2, CD99, CD34, MYO3A, PFKFB2, ISX, SLC7A8, SMIM24, PTPRN, MAFB, FAP, PTPRN2, ZKSCAN1, CHCHD2P5, PAPSS2, TRPM5, BTBD3,
GPR142, FNDC3A, COL15A1, TM4SF4, ATP2A3, TRIQK, NPR3, CDC42BPA, RIMBP2, MEIS2, PCSK9, CACNB2, GAD2, QPCT, MFAP4, SLC2A10, G6PC2, FAM222A, CNTLN, SETP15, SSR4, SEC31A, COL3A1, NAA20, TMEM200A,
RNF138P2, SCG2, SYNGR4, FXYD2, PTEN, SLC7A2, RPH3AL, NOL4, RASA4B, HMGCLL1, TTC8, GLIS3, IRF2BP2, CHST9, CADPS, DPY19L2, VIL1, PKD2, PEMT, CRYBA2, MAGEL2, GNAI1, GLS, CFC1, RAP1GAP2,
CCDC171, PARM1, ETNK1, CSNK1A1, EGFEM1P, ZNF662, BACE1, TENT5A, TMEM263, NID1, N4BP2L2, SERTAD4BP, SSTR1, CNTN4, MSRB3, WNT4, SEC22B, PALS2, THSD1, TMEM59, PPIP5K2, SHISAL2B, RCOR3, AKAIN1, ELL2,
CD46, KCNK3, DACH1, HMGCS1, SAPCD1, PHB1, RGPD6, ADRM1, MYH3, MCOLN3, KCNA5, PRDX1, CPXM1, ITGA9, MEIS1, FAM135A, FNIP1, RGPD5, HDGF, BMP5, CDON, ZDHHC2, WSB1, FAM174B, KCNMB2,
CEP126, CYP51A1, GIPR, STRA6, TENM3, A1CF, CFL1, NEO1, TSPYL1, SLC16A12, FAT4, CYSTM1, SSR1, GC, CACNA1C, PTPA, CELF3, FKBP7, RRAGD, FKBP9, USP40, MAP3K15, DAPK1, NUCB2, HK1,
MTMR7, MXRA7, PHACTR2, LDB2, GCH1, SRSF6, MAGED1, TMEM179, EIF5A, RPL5, CCDC14, SAR1B, IGDCC4, SLC29A1, FAM167A, MLLT10, EDARADD, CXXC4, TP53BP1, ST18, NACC1, COL5A1, RNF217, KCNC4, ESD,
MRLN, TMED4, SLC34A3, EMID1, SEC24D, SLC7A14, SOX7, AURKAIP1, SOS2, RNF187, NHLRC2, CDH11, FADS2, TMEM61, USH1C, PPP1R14B, NID2, CBX5, CERKL, ATF2, MNX1, AP1S1, MAPK1IP1L, ERLN, EIF3B,
LRP11, CYYR1, SMARCA2, CD164, MYH8, ARID1B, SDK2, REV3L, EDN3, DCN, KDR, PCMTD1, NR0B1, PIAS1, POLR3G, PDAP1, ARRDC3, GPC6, SKIC3, YWHAB, KLHL42, F2RL2, EPM2AIP1, EGR1, PFN1,
TSHZ1, EEF1D, PRKAR1B, ZMIZ1, STXBP5, ABI3BP, FKBP4, POGZ, PALLD, CALM3, ARGLU1, CBR4, TPD52, UNC80, ARID2, ZBED3, CYP2S1, ERG, GCNT1, TMPRSS6, GLT8D2, KCTD12, SLF2, NEURL1, MLXIPL
